Set: Blood Clotting Cascade(Homo sapiens)
Species: Homo sapiens
Database: Harmonizome dataset WikiPathways Pathways 2014
Link: http://www.wikipathways.org/instance/WP272_r84876
Set type: pathway

Genes (24):
F10, F11, F12, F13B, F2, F5, F7, F8, F8A1, F8A2, F8A3, F9, FGA, FGB, FGG, KLK1, KLKB1, PLAT, PLAU, PLG, SERPINB2, SERPINE1, SERPINF2, VWF
